Phenotype: Rib segmentation abnormalities
Species: Homo sapiens
Database: Human Phenotype Ontology gene annotations
Identifier: HP:0006655
Parent terms: is a Abnormal rib morphology

Genes with this phenotype in their diseases (14):
- NELFA (negative elongation factor complex member A): Wolf-Hirschhorn syndrome (ORPHA:280, frequent)
- PIGG (phosphatidylinositol glycan anchor biosynthesis class G (EMM blood group)): Wolf-Hirschhorn syndrome (ORPHA:280, frequent)
- RIPPLY2 (ripply transcriptional repressor 2): Autosomal recessive spondylocostal dysostosis (ORPHA:2311, very frequent)
- WHCR (Wolf-Hirschhorn syndrome): Wolf-Hirschhorn syndrome (OMIM:194190, frequent)
- TBX6 (T-box transcription factor 6): Autosomal recessive spondylocostal dysostosis (ORPHA:2311, very frequent)
- FGFRL1 (fibroblast growth factor receptor like 1): Wolf-Hirschhorn syndrome (OMIM:194190, frequent)
- NSD2 (nuclear receptor binding SET domain protein 2): Wolf-Hirschhorn syndrome (ORPHA:280, frequent); Wolf-Hirschhorn syndrome (OMIM:194190, frequent)
- CPLX1 (complexin 1): Wolf-Hirschhorn syndrome (ORPHA:280, frequent); Wolf-Hirschhorn syndrome (OMIM:194190, frequent)
- CTBP1 (C-terminal binding protein 1): Wolf-Hirschhorn syndrome (ORPHA:280, frequent); Wolf-Hirschhorn syndrome (OMIM:194190, frequent)
- HES7 (hes family bHLH transcription factor 7): Autosomal recessive spondylocostal dysostosis (ORPHA:2311, very frequent)
- LETM1 (leucine zipper and EF-hand containing transmembrane protein 1): Wolf-Hirschhorn syndrome (ORPHA:280, frequent); Wolf-Hirschhorn syndrome (OMIM:194190, frequent)
- MESP2 (mesoderm posterior bHLH transcription factor 2): Autosomal recessive spondylocostal dysostosis (ORPHA:2311, very frequent)
- LFNG (LFNG O-fucosylpeptide 3-beta-N-acetylglucosaminyltransferase): Autosomal recessive spondylocostal dysostosis (ORPHA:2311, very frequent)
- DLL3 (delta like canonical Notch ligand 3): Autosomal recessive spondylocostal dysostosis (ORPHA:2311, very frequent)
